Organism: Homo sapiens
Source: DisGeNET, all sources
Class: Neoplastic Process

Score below 0.1, mostly text-mined (8):
- CDKN2A (cyclin dependent kinase inhibitor 2A)
- TP53 (tumor protein p53)
- EGFR (epidermal growth factor receptor)
- GSTT1 (glutathione S-transferase theta 1)
- SIM1 (SIM bHLH transcription factor 1)
- TERC (telomerase RNA component)
- PDXP (pyridoxal phosphatase)
- H3P10 (H3 histone pseudogene 10)

Disease: Low Grade Cervical Squamous Intraepithelial Neoplasia
UMLS: C1518005
